Phenotype: resistance to diamide (part 1 of 3)
Species: Schizosaccharomyces pombe
Database: PomBase single-locus phenotype annotations
Description: An increased chemical resistance phenotype observed in the vegetative growth phase of the life cycle in which cells grow in the presence of a higher concentration of diamide (N,N,N',N'-tetramethyldiazene-1,2-dicarboxamide) than normal.
Identifier: FYPO:0002693
Synonyms: resistance to diamide during vegetative growth; resistance to N,N,N',N'-tetramethyldiazene-1,2-dicarboxamide; resistant to diamide
Parent terms: is a increased resistance to chemical during vegetative growth

Genes whose perturbation gives this phenotype (1214):
- aah1: aah1delta (deletion, cell growth assay) PMID:37787768
- aar2: aar2delta (deletion, cell growth assay) PMID:37787768
- abc3: abc3delta (deletion, cell growth assay) PMID:37787768
- abo2: abo2delta (deletion, cell growth assay) PMID:37787768
- abp1 (cofilin/tropomyosin family protein abp1): abp1delta (deletion, cell growth assay) PMID:37787768
- ach1 (acetyl-CoA hydrolase): ach1delta (deletion, cell growth assay) PMID:37787768
- acl1: acl1delta (deletion, cell growth assay) PMID:37787768
- ada1: ada1delta (deletion, cell growth assay) PMID:37787768
- ade7: ade7delta (deletion, cell growth assay) PMID:37787768
- ade9: ade9delta (deletion, cell growth assay) PMID:37787768
- adi1: adi1delta (deletion, cell growth assay) PMID:37787768
- adl1 (DNA ligase): adl1delta (deletion, cell growth assay) PMID:37787768
- ado1: ado1delta (deletion, cell growth assay) PMID:37787768
- aga1: aga1delta (deletion, cell growth assay) PMID:37787768
- agl1: agl1delta (deletion, cell growth assay) PMID:37787768
- ago1: ago1delta (deletion, cell growth assay) PMID:37787768
- aha1: aha1delta (deletion, cell growth assay) PMID:37787768
- aim18: aim18delta (deletion, cell growth assay) PMID:37787768
- ain1: ain1delta (deletion, cell growth assay) PMID:37787768
- air1: air1delta (deletion, cell growth assay) PMID:37787768
- alb1: alb1delta (deletion, cell growth assay) PMID:37787768
- ale1: ale1delta (deletion, cell growth assay) PMID:37787768
- alg12: alg12delta (deletion, cell growth assay) PMID:37787768
- alg9: alg9delta (deletion, cell growth assay) PMID:37787768
- alo1: alo1delta (deletion, cell growth assay) PMID:37787768
- aly3: aly3delta (deletion, cell growth assay) PMID:37787768
- amf1: amf1delta (deletion, cell growth assay) PMID:37787768
- amt2: amt2delta (deletion, cell growth assay) PMID:37787768
- amt3: amt3delta (deletion, cell growth assay) PMID:37787768
- ani2: ani2delta (deletion, cell growth assay) PMID:37787768
- any1: any1delta (deletion, cell growth assay) PMID:37787768
- apc14: apc14delta (deletion, cell growth assay) PMID:37787768
- apc15: apc15delta (deletion, cell growth assay) PMID:37787768
- apl1: apl1delta (deletion, cell viability assay) PMID:34984977; apl1delta (deletion, cell growth assay) PMID:37787768
- apl3: apl3delta (deletion, cell viability assay) PMID:34984977
- apn2: apn2delta (deletion, cell growth assay) PMID:37787768
- aps2: aps2delta (deletion, cell viability assay) PMID:34984977
- apt1: apt1delta (deletion, cell growth assay) PMID:37787768
- arb2: arb2delta (deletion, cell growth assay) PMID:37787768
- are1: are1delta (deletion, cell growth assay) PMID:37787768
- arf6: arf6delta (deletion, cell growth assay) PMID:37787768
- arg1: arg1delta (deletion, cell growth assay) PMID:37787768
- arg5: arg5delta (deletion, cell growth assay) PMID:37787768
- arg7: arg7delta (deletion, cell growth assay) PMID:37787768
- arx1: arx1delta (deletion, cell growth assay) PMID:37787768
- asn2: asn2delta (deletion, cell growth assay) PMID:37787768
- asr1: asr1delta (deletion, cell growth assay) PMID:37787768
- ast1: ast1delta (deletion, cell growth assay) PMID:34984977
- ate1 (arginine-tRNA--protein transferase): ate1delta (deletion, cell growth assay) PMID:37787768
- atf21: atf21delta (deletion, cell growth assay) PMID:37787768
- atf31 (DNA-binding transcription factor Atf31): atf31delta (deletion, cell growth assay) PMID:37787768
- atg101: atg101delta (deletion, cell growth assay) PMID:37787768
- atg11: atg11delta (deletion, cell growth assay) PMID:37787768
- atg16: atg16delta (deletion, cell growth assay) PMID:37787768
- atg17: atg17delta (deletion, cell growth assay) PMID:37787768
- atg2 (autophagy-associated protein Atg2): atg2delta (deletion, cell viability assay) PMID:34984977
- atg20: atg20delta (deletion, cell viability assay) PMID:34984977
- atg3: atg3delta (deletion, cell growth assay) PMID:37787768
- atg43 (mitophagy receptor Atg43): atg43delta (deletion, cell growth assay) PMID:37787768
- atg7 (activating enzyme Atg7p): atg7delta (deletion, cell growth assay) PMID:37787768
- atp11 (F1-ATPase chaperone Atp11): atp11delta (deletion, cell growth assay) PMID:37787768
- atp12: atp12delta (deletion, cell growth assay) PMID:37787768
- atp20: atp20delta (deletion, cell growth assay) PMID:37787768
- atp7: atp7delta (deletion, cell growth assay) PMID:37787768
- ats1: ats1delta (deletion, cell growth assay) PMID:37787768
- atx1: atx1delta (deletion, cell growth assay) PMID:37787768
- avl9: avl9delta (deletion, cell growth assay) PMID:37787768
- azr1: azr1delta (deletion, cell growth assay) PMID:37787768
- bdf1: bdf1delta (deletion, cell growth assay) PMID:37787768
- bfr1: bfr1delta (deletion, cell growth assay) PMID:37787768
- bgs4: bgs4delta (deletion, cell growth assay) PMID:37787768
- bhd1: bhd1delta (deletion, cell growth assay) PMID:37787768
- bio2: bio2delta (deletion, cell growth assay) PMID:37787768
- bop1 (ubiquitin-protein ligase E3): bop1delta (deletion, cell growth assay) PMID:37787768
- bro1: bro1delta (deletion, cell growth assay) PMID:37787768
- bst1: bst1delta (deletion, cell growth assay) PMID:37787768
- bud6 (actin-interacting protein 3): bud6delta (deletion, cell growth assay) PMID:37787768
- bun62: bun62delta (deletion, cell growth assay) PMID:37787768
- byr3: byr3delta (deletion, cell growth assay) PMID:37787768
- bzz1: bzz1delta (deletion, cell growth assay) PMID:37787768
- cap1: cap1delta (deletion, cell growth assay) PMID:37787768
- cbc3: cbc3delta (deletion, cell growth assay) PMID:37787768
- cbf11: cbf11delta (deletion, cell growth assay) PMID:37787768
- cbf12: cbf12delta (deletion, cell growth assay) PMID:37787768
- cbp3: cbp3delta (deletion, cell growth assay) PMID:37787768
- cbp6: cbp6delta (deletion, cell growth assay) PMID:37787768
- ccs1: ccs1delta (deletion, cell growth assay) PMID:37787768
- cdb4: cdb4delta (deletion, cell growth assay) PMID:37787768
- cdr1: cdr1delta (deletion, cell growth assay) PMID:37787768
- cek1: cek1delta (deletion, cell growth assay) PMID:37787768
- cfr1: cfr1delta (deletion, cell growth assay) PMID:37787768
- cgi121: cgi121delta (deletion, cell growth assay) PMID:37787768
- chl1: chl1delta (deletion, cell growth assay) PMID:37787768
- chp1: chp1delta (deletion, cell growth assay) PMID:37787768
- chz1: chz1delta (deletion, cell growth assay) PMID:37787768
- cid1 (terminal uridylyltransferase Cid1): cid1delta (deletion, cell growth assay) PMID:37787768
- cip2: cip2delta (deletion, cell growth assay) PMID:37787768
- cki1: cki1delta (deletion, cell growth assay) PMID:37787768
- clg1: clg1delta (deletion, cell growth assay) PMID:37787768
- clr4: clr4delta (deletion, cell viability assay) PMID:34984977
- clu1: clu1delta (deletion, cell growth assay) PMID:37787768
- cmb1: cmb1delta (deletion, cell growth assay) PMID:37787768
- cmc2: cmc1delta (deletion, cell growth assay) PMID:37787768
- cmk2: cmk2delta (deletion, cell growth assay) PMID:37787768
- cmr2: cmr2delta (deletion, cell viability assay) PMID:34984977
- cmt1: cmt1delta (deletion, cell growth assay) PMID:37787768
- cnt5: cnt5delta (deletion, cell growth assay) PMID:37787768
- coa3: coa3delta (deletion, cell growth assay) PMID:37787768
- coq10 (ubiquinone-binding protein Coq10): coq10delta (deletion, cell growth assay) PMID:37787768
- coq11 (ubiquinone biosynthesis protein Coq11): coq11delta (deletion, cell growth assay) PMID:37787768
- coq5: coq5delta (deletion, cell growth assay) PMID:37787768
- coq8: coq8delta (deletion, cell growth assay) PMID:37787768
- cor1: cor1delta (deletion, cell growth assay) PMID:37787768
- cox12: cox12delta (deletion, cell growth assay) PMID:37787768
- cox18: cox18delta (deletion, cell growth assay) PMID:37787768
- cox5: cox5delta (deletion, cell growth assay) PMID:37787768
- cox9: cox9delta (deletion, cell growth assay) PMID:37787768
- coy1: coy1delta (deletion, cell growth assay) PMID:37787768
- cph1: cph1delta (deletion, cell growth assay) PMID:37787768
- cpn1: cpn1delta (deletion, cell growth assay) PMID:37787768
- cpp1: cpp1delta (deletion, cell growth assay) PMID:37787768
- cps1: cps1delta (deletion, cell growth assay) PMID:37787768
- cps3: cps3delta (deletion, cell growth assay) PMID:37787768
- cqd1: cqd1delta (deletion, cell growth assay) PMID:37787768
- crn1: crn1delta (deletion, cell growth assay) PMID:37787768
- crr1: crr1delta (deletion, cell growth assay) PMID:37787768
- crt10: crt10delta (deletion, cell growth assay) PMID:37787768
- csk1: csk1delta (deletion, cell growth assay) PMID:37787768
- csn2: csn2delta (deletion, cell growth assay) PMID:37787768
- csn5: csn5delta (deletion, cell growth assay) PMID:37787768
- csr102 (sec14 cytosolic factor family phosphatidylinositol transporter): csr102delta (deletion, cell growth assay) PMID:37787768
- css1: css1delta (deletion, cell growth assay) PMID:37787768
- csx1: csx1delta (deletion, cell growth assay) PMID:37787768
- cta3: cta3delta (deletion, cell growth assay) PMID:37787768
- ctr1: ctr1delta (deletion, cell growth assay) PMID:37787768
- ctr6: ctr6delta (deletion, cell growth assay) PMID:37787768
- cts2: cts2delta (deletion, cell growth assay) PMID:37787768
- ctu2: ctu2delta (deletion, cell growth assay) PMID:37787768
- cue2: cue2delta (deletion, cell growth assay) PMID:37787768
- cwf12 (protein Cwf12): cwf12delta (deletion, cell growth assay) PMID:37787768
- cwf14: cwf14delta (deletion, cell growth assay) PMID:37787768
- cwf16 (splicing factor): cwf16delta (deletion, cell growth assay) PMID:37787768
- cwf18: cwf18delta (deletion, cell growth assay) PMID:37787768
- cwf19: cwf19delta (deletion, cell growth assay) PMID:37787768
- cwf21: cwf21delta (deletion, cell growth assay) PMID:37787768
- cwh43: cwh43delta (deletion, cell growth assay) PMID:37787768
- cxr1 (splicing factor Cxr1): cxr1delta (deletion, cell growth assay) PMID:37787768
- cyc1: cyc1delta (deletion, cell growth assay) PMID:37787768
- cyc3: cyc3delta (deletion, cell growth assay) PMID:37787768
- cyp3 (cyclophilin family peptidyl-prolyl cis-trans isomerase Cyp3): cyp3delta (deletion, cell growth assay) PMID:37787768
- cyp8: cyp8delta (deletion, cell growth assay) PMID:37787768
- cyt2: cyt2delta (deletion, cell growth assay) PMID:37787768
- dak1: dak1delta (deletion, cell growth assay) PMID:37787768
- dal2: dal2delta (deletion, cell growth assay) PMID:37787768
- dal81: dal81delta (deletion, cell growth assay) PMID:37787768
- dam1: dam1delta (deletion, cell growth assay) PMID:37787768
- dao1 (D-amino acid oxidase): dao1delta (deletion, cell growth assay) PMID:37787768
- dbl1: dbl1delta (deletion, cell growth assay) PMID:37787768
- dbl2: dbl2delta (deletion, cell viability assay) PMID:34984977
- dbl3 (uncharacterized protein): dbl3delta (deletion, cell growth assay) PMID:37787768
- dbl7: dbl7delta (deletion, cell growth assay) PMID:37787768
- dbl8: dbl8delta (deletion, cell growth assay) PMID:37787768
- dca7: dca7delta (deletion, cell growth assay) PMID:37787768
- dcn1: dcn1delta (deletion, cell growth assay) PMID:37787768
- dcw1: dcw1delta (deletion, cell growth assay) PMID:37787768
- dep1: dep1delta (deletion, cell growth assay) PMID:37787768
- der1: der1delta (deletion, cell growth assay) PMID:37787768
- dhc1: dhc1delta (deletion, cell growth assay) PMID:37787768
- did2: did2delta (deletion, cell growth assay) PMID:37787768
- dip5 (amino acid transporter Dip5): dip5delta (deletion, cell growth assay) PMID:37787768
- dis32: dis32delta (deletion, cell growth assay) PMID:37787768
- dld2: dld2delta (deletion, cell growth assay) PMID:37787768
- dlp1: dlp1delta (deletion, cell growth assay) PMID:37787768
- dms1: dms1delta (deletion, cell growth assay) PMID:37787768
- doa10: doa10delta (deletion, cell growth assay) PMID:37787768
- dot2: dot2delta (deletion, cell growth assay) PMID:37787768
- dpe1: dpe1delta (deletion, cell growth assay) PMID:34984977
- dpe2 (dipeptidyl peptidase): dpe2delta (deletion, cell viability assay) PMID:34984977; dpe2delta (deletion, cell growth assay) PMID:37787768
- dph2: dph2delta (deletion, cell growth assay) PMID:37787768
- dph3: dph3delta (deletion, cell growth assay) PMID:37787768
- dph6: dph6delta (deletion, cell growth assay) PMID:37787768
- dpp1: dpp1delta (deletion, cell growth assay) PMID:37787768
- dre4: dre4delta (deletion, cell growth assay) PMID:37787768
- dri1: dri1delta (deletion, cell growth assay) PMID:34984977; dri1delta (deletion, cell growth assay) PMID:37787768
- dsd1: dsd1delta (deletion, cell growth assay) PMID:37787768
- dsk1: dsk1delta (deletion, cell growth assay) PMID:37787768
- dtd1: dtd1delta (deletion, cell growth assay) PMID:37787768
- duc2: duc2delta (deletion, cell growth assay) PMID:37787768
- duf89: duf89delta (deletion, cell viability assay) PMID:34984977; duf89delta (deletion, cell growth assay) PMID:37787768
- dug1: dug1delta (deletion, cell growth assay) PMID:37787768
- dus1: dus1delta (deletion, cell growth assay) PMID:37787768
- dus2: dus2delta (deletion, cell growth assay) PMID:37787768
- dus3 (tRNA dihydrouridine synthase Dus3): dus3delta (deletion, cell growth assay) PMID:37787768
- eaf6: eaf6delta (deletion, cell growth assay) PMID:37787768
- eap1: eap1delta (deletion, cell growth assay) PMID:37787768
- ear1: ear1delta (deletion, cell growth assay) PMID:37787768
- ebp1: ebp1delta (deletion, cell growth assay) PMID:37787768
- ecm29: ecm29delta (deletion, cell growth assay) PMID:37787768
- ect1: ect1delta (deletion, cell growth assay) PMID:37787768
- eis1: eis1delta (deletion, cell growth assay) PMID:37787768
- elp1: elp1delta (deletion, cell growth assay) PMID:37787768
- emc3: emc3delta (deletion, cell growth assay) PMID:37787768
- emp24: emp24delta (deletion, cell growth assay) PMID:37787768
- end3: end3delta (deletion, cell growth assay) PMID:37787768
- eng1: eng1delta (deletion, cell growth assay) PMID:37787768
- eos1: eos1delta (deletion, cell growth assay) PMID:37787768
- epe1 (Jmjc domain-containing protein Epe1): epe1delta (deletion, cell growth assay) PMID:37787768
- erd101: erd101delta (deletion, cell growth assay) PMID:37787768
- erf2: erf2delta (deletion, cell growth assay) PMID:37787768
- erj5: erj5delta (deletion, cell growth assay) PMID:37787768
- erm2: erm2delta (deletion, cell growth assay) PMID:37787768
- erv2: erv2delta (deletion, cell growth assay) PMID:37787768
- erv41: erv41delta (deletion, cell growth assay) PMID:37787768
- esc1: esc1delta (deletion, cell growth assay) PMID:37787768
- etf1: etf1delta (deletion, cell growth assay) PMID:37787768
- eti1: eti1delta (deletion, cell growth assay) PMID:37787768
- exg2 (glucan glucosidase exg2): exg2delta (deletion, cell growth assay) PMID:37787768
- exg3: exg3delta (deletion, cell growth assay) PMID:37787768
- exo1: exo1delta (deletion, cell growth assay) PMID:37787768
- exo5: exo5delta (deletion, cell growth assay) PMID:37787768
- fap2: fap2delta (deletion, cell growth assay) PMID:37787768
- fbh1: fbh1delta (deletion, cell growth assay) PMID:37787768
- fbp1: fbp1delta (deletion, cell growth assay) PMID:37787768
- fep1: fep1delta (deletion, cell growth assay) PMID:37787768
- fft2: fft2delta (deletion, cell growth assay) PMID:37787768
- fic1: fic1delta (deletion, cell growth assay) PMID:37787768
- fig4: fig4delta (deletion, cell growth assay) PMID:37787768
- fin1: fin1delta (deletion, cell growth assay) PMID:37787768
- fis1: fis1delta (deletion, cell growth assay) PMID:37787768
- fit1: fit1delta (deletion, cell growth assay) PMID:37787768
- fkh1: fkh1delta (deletion, cell growth assay) PMID:37787768
- fkh2: fkh2delta (deletion, cell growth assay) PMID:37787768
- flx1: flx1delta (deletion, cell growth assay) PMID:37787768
- fma1: fma1delta (deletion, cell growth assay) PMID:37787768
- fma2: fma2delta (deletion, cell growth assay) PMID:37787768
- fmc1: fmc1delta (deletion, cell growth assay) PMID:37787768
- fmd2 (glutathione-dependent formaldehyde dehydrogenase): fmd2delta (deletion, cell growth assay) PMID:37787768
- fml2: fml2delta (deletion, cell growth assay) PMID:37787768
- fmt1: fmt1delta (deletion, cell growth assay) PMID:37787768
- fnx1: fnx1delta (deletion, cell growth assay) PMID:37787768
- fpb26: fbp26delta (deletion, cell growth assay) PMID:37787768
- frg1: frg1delta (deletion, cell growth assay) PMID:37787768
- frp2: frp2delta (deletion, cell growth assay) PMID:37787768
- fsv1 (SNARE Stx8): fsv1delta (deletion, cell growth assay) PMID:37787768
- fun14: fun14delta (deletion, cell growth assay) PMID:37787768
- fzo1: fzo1delta (deletion, cell growth assay) PMID:37787768
- fzr2: fzr2delta (deletion, cell growth assay) PMID:37787768
- gad8: gad8delta (deletion, cell growth assay) PMID:37787768
- gaf1: gaf1delta (deletion, cell growth assay) PMID:37787768
- gal7: gal7delta (deletion, cell growth assay) PMID:37787768
- gas5: gas5delta (deletion, cell growth assay) PMID:37787768
- gcn1: gcn1delta (deletion, cell growth assay) PMID:37787768
- gcs2: gcs2delta (deletion, cell growth assay) PMID:37787768
- gdh2 (NAD-dependent glutamate dehydrogenase Gdh2): gdh2delta (deletion, cell growth assay) PMID:37787768
- gdt1: gdt1delta (deletion, cell growth assay) PMID:37787768
- gef1: gef1delta (deletion, cell growth assay) PMID:37787768
- gef2: gef2delta (deletion, cell growth assay) PMID:37787768
- gem1: gem1delta (deletion, cell growth assay) PMID:37787768
- gep3: gep3delta (deletion, cell growth assay) PMID:37787768
- get2: get2delta (deletion, cell growth assay) PMID:37787768
- get3: get3delta (deletion, cell growth assay) PMID:37787768
- gfh1: gfh1delta (deletion, cell growth assay) PMID:37787768
- gga21: gga21delta (deletion, cell growth assay) PMID:37787768
- ggt2: ggt2delta (deletion, cell growth assay) PMID:37787768
- ght3: ght3delta (deletion, cell growth assay) PMID:37787768
- ght7: ght7delta (deletion, cell growth assay) PMID:37787768
- gir2 (RWD domain-containing protein): gir2delta (deletion, cell growth assay) PMID:37787768
- git3: git3delta (deletion, cell growth assay) PMID:37787768
- glt1: glt1delta (deletion, cell growth assay) PMID:37787768
- gmf1: gmf1delta (deletion, cell growth assay) PMID:37787768
- gmh1: gmh1delta (deletion, cell growth assay) PMID:37787768
- gmh4: gmh4delta (deletion, cell growth assay) PMID:37787768
- gmh6: gmh6delta (deletion, cell growth assay) PMID:37787768
- gms2: gms2delta (deletion, cell growth assay) PMID:37787768
- gnr1: gnr1delta (deletion, cell growth assay) PMID:37787768
- gpc1: gpc1delta (deletion, cell growth assay) PMID:37787768
- gpd1: gpd1delta (deletion, cell viability assay) PMID:34984977
- gpl1: gpl1delta (deletion, cell growth assay) PMID:37787768
- gpp74: gpp74delta (deletion, cell growth assay) PMID:37787768
- grt1: grt1delta (deletion, cell growth assay) PMID:37787768
- grx1: grx1delta (deletion, cell growth assay) PMID:37787768
- grx2: grx2delta (deletion, cell growth assay) PMID:37787768
- gsf1: gsf1delta (deletion, cell growth assay) PMID:37787768
- gsk3: gsk3delta (deletion, cell viability assay) PMID:34984977
- gst1: gst1delta (deletion, cell growth assay) PMID:37787768; gst1delta (deletion, cell growth assay) PMID:12063243
- gst2: gst2delta (deletion, cell growth assay) PMID:37787768; gst2delta (deletion, cell growth assay) PMID:12063243
- gst3: gst3delta (deletion, cell growth assay) PMID:37787768; gst3delta (deletion, cell growth assay) PMID:12063243
- gto1: gto1delta (deletion, cell growth assay) PMID:37787768
- gud1: gud1delta (deletion, cell growth assay) PMID:37787768
- guf1: guf1delta (deletion, cell growth assay) PMID:37787768
- gyp1: gyp1delta (deletion, cell growth assay) PMID:37787768
- gyp2: gyp2delta (deletion, cell growth assay) PMID:37787768
- gyp3: gyp3delta (deletion, cell growth assay) PMID:34984977
- hac1 (2-hydroxyacyl-CoA lyase Hac1): hac1delta (deletion, cell growth assay) PMID:37787768
- ham1: ham1delta (deletion, cell growth assay) PMID:37787768
- hap2: hap2delta (deletion, cell growth assay) PMID:37787768
- hbs1: hbs1delta (deletion, cell growth assay) PMID:37787768
- hdd1: hdd1delta (deletion, cell viability assay) PMID:34984977
- hem2: hem2delta (deletion, cell growth assay) PMID:37787768
- hem25: hem25delta (deletion, cell growth assay) PMID:37787768
- hfl1: hfl1delta (deletion, cell growth assay) PMID:37787768
- hgh1 (protein hgh1): hgh1delta (deletion, cell growth assay) PMID:37787768
- hhf1: hhf1delta (deletion, cell growth assay) PMID:37787768
- hhf2: hhf2delta (deletion, cell growth assay) PMID:37787768
- hhp1: hhp1delta (deletion, cell growth assay) PMID:37787768
- hhy1: hhy1delta (deletion, cell growth assay) PMID:37787768
- his4: his4delta (deletion, cell growth assay) PMID:37787768
- hmo1 (upstream binding transcription factor, RNA polymerase I specific, Hmo1): hmo1delta (deletion, cell growth assay) PMID:37787768
- hmt1: hmt1delta (deletion, cell growth assay) PMID:37787768
- hob1: hob1delta (deletion, cell growth assay) PMID:37787768
- hop1: hop1delta (deletion, cell growth assay) PMID:37787768
- hos2: hos2delta (deletion, cell growth assay) PMID:37787768
- hot15: hot15delta (deletion, cell growth assay) PMID:37787768
- hpt1 (xanthine phosphoribosyltransferase): hpt1delta (deletion, cell growth assay) PMID:37787768
- hpz2: hpz2delta (deletion, cell growth assay) PMID:37787768
- hrd1: hrd1delta (deletion, cell growth assay) PMID:37787768
- hrk1: hrk1delta (deletion, cell growth assay) PMID:37787768
- hrp1: hrp1delta (deletion, cell growth assay) PMID:37787768
- hrr1: hrr1delta (deletion, cell growth assay) PMID:37787768
- hsp104: hsp104delta (deletion, cell growth assay) PMID:37787768
- hsp3102: hsp3102delta (deletion, cell growth assay) PMID:37787768
- hsp3103 (ThiJ domain protein, glyoxylase III): hsp3103delta (deletion, cell growth assay) PMID:37787768
- hst4: hst4delta (deletion, cell growth assay) PMID:37787768
- htd2: htd2delta (deletion, cell growth assay) PMID:37787768
- htr11: htr11delta (deletion, cell growth assay) PMID:37787768
- hul5: hul5delta (deletion, cell growth assay) PMID:37787768
- hva22 (ER membrane organization protein, HVA22/TB2/DP1 family protein): hva22delta (deletion, cell growth assay) PMID:37787768
- hxk1: hxk1delta (deletion, cell viability assay) PMID:34984977
- ice2: ice2delta (deletion, cell growth assay) PMID:37787768
- icl1: icl1delta (deletion, cell growth assay) PMID:37787768
- icp55: icp55delta (deletion, cell growth assay) PMID:37787768
- iec1: iec1delta (deletion, cell growth assay) PMID:37787768
- iec5: iec5delta (deletion, cell growth assay) PMID:37787768
- ies2: ies2delta (deletion, cell growth assay) PMID:37787768
- ies4: ies4delta (deletion, cell growth assay) PMID:37787768
- ifs1: ifs1delta (deletion, cell growth assay) PMID:37787768
- igo1: igo1delta (deletion, cell growth assay) PMID:37787768
- ilv3: ilv3delta (deletion, cell growth assay) PMID:37787768
- ilv6: ilv6delta (deletion, cell growth assay) PMID:37787768
- img2: img2delta (deletion, cell growth assay) PMID:37787768
- imp2: imp2delta (deletion, cell growth assay) PMID:37787768
- imt1: imt1delta (deletion, cell growth assay) PMID:37787768
- imt2: imt2delta (deletion, cell growth assay) PMID:37787768
- inh1: inh1delta (deletion, cell growth assay) PMID:37787768
- inv1: inv1delta (deletion, cell growth assay) PMID:37787768
- iph1: iph1delta (deletion, cell growth assay) PMID:37787768
- ips1: ips1delta (deletion, cell growth assay) PMID:37787768
- irc3: irc3delta (deletion, cell growth assay) PMID:37787768
- irc6: irc6delta (deletion, cell growth assay) PMID:37787768
- ire1: ire1delta (deletion, cell growth assay) PMID:37787768
- irs4: irs4delta (deletion, cell growth assay) PMID:37787768
- isp4: isp4delta (deletion, cell growth assay) PMID:37787768
- isp5: isp5delta (deletion, cell growth assay) PMID:37787768
- isp6: isp6delta (deletion, cell growth assay) PMID:37787768
- isp7: isp7delta (deletion, cell growth assay) PMID:37787768
- itt1: itt1delta (deletion, cell growth assay) PMID:37787768
- izh2: izh2delta (deletion, cell growth assay) PMID:37787768
- jmj1: jmj1delta (deletion, cell growth assay) PMID:37787768
- jmj4: jmj4delta (deletion, cell growth assay) PMID:37787768
- jnm1: jnm1delta (deletion, cell growth assay) PMID:37787768
- kap111: kap111delta (deletion, cell growth assay) PMID:37787768
- kap113: kap113delta (deletion, cell growth assay) PMID:37787768
- kgd1 (alpha-ketoglutarate dehydrogenase): kgd1delta (deletion, cell growth assay) PMID:37787768
- kgd4 (mitochondrial ribosomal protein Ymr1): kgd4delta (deletion, cell growth assay) PMID:37787768
- klf1: klf1delta (deletion, cell growth assay) PMID:37787768
- klp2: klp2delta (deletion, cell growth assay) PMID:37787768
- klp3: klp3delta (deletion, cell growth assay) PMID:37787768
- klp5: klp5delta (deletion, cell growth assay) PMID:37787768
- klp6: klp6delta (deletion, cell growth assay) PMID:37787768
- kms1: kms1delta (deletion, cell growth assay) PMID:37787768
- knd1: knd1delta (deletion, cell growth assay) PMID:37787768
- laf2: laf2delta (deletion, cell growth assay) PMID:37787768
- lag1: lag1delta (deletion, cell growth assay) PMID:37787768
- lcl3: lcl3delta (deletion, cell growth assay) PMID:37787768
- ldb1: ldb1delta (deletion, cell growth assay) PMID:37787768
- leu3: leu3delta (deletion, cell growth assay) PMID:37787768
- lin1: lin1delta (deletion, cell growth assay) PMID:37787768
- liz1: liz1delta (deletion, cell growth assay) PMID:37787768
- llp1: llp1delta (deletion, cell growth assay) PMID:37787768
- loc1 (pre-ribosomal protein Loc1): loc1delta (deletion, cell growth assay) PMID:37787768
- los1: los1delta (deletion, cell growth assay) PMID:37787768
- lsb5: lsb5delta (deletion, cell growth assay) PMID:37787768
- lsk1: lsk1delta (deletion, cell growth assay) PMID:37787768
- ltc2: ltc2delta (deletion, cell growth assay) PMID:37787768
- mad1: mad1delta (deletion, cell growth assay) PMID:37787768
- mad2: mad2delta (deletion, cell growth assay) PMID:37787768
- mad3: mad3delta (deletion, cell growth assay) PMID:37787768
- mae1: mae1delta (deletion, cell growth assay) PMID:37787768
- maf1: maf1delta (deletion, cell growth assay) PMID:37787768
- mag1: mag1delta (deletion, cell growth assay) PMID:37787768
- mak2: mak2delta (deletion, cell growth assay) PMID:37787768
- mam2: mam2delta (deletion, cell growth assay) PMID:37787768
- mam3: mam3delta (deletion, cell growth assay) PMID:37787768
- mam301: mam301delta (deletion, cell growth assay) PMID:37787768
- mam4: mam4delta (deletion, cell growth assay) PMID:37787768
- man1: man1delta (deletion, cell growth assay) PMID:37787768
- map3: map3delta (deletion, cell growth assay) PMID:37787768
- mat3-Mi: mat3-Midelta (deletion, cell growth assay) PMID:37787768
- mba1: mba1delta (deletion, cell growth assay) PMID:37787768
- mbf1: mbf1delta (deletion, cell growth assay) PMID:37787768
- mbx2: mbx2delta (deletion, cell growth assay) PMID:37787768
- mcp1: mcp1delta (deletion, cell growth assay) PMID:37787768
- mcp3: mcp3delta (deletion, cell growth assay) PMID:37787768
- mcp4: mcp4delta (deletion, cell growth assay) PMID:37787768
- mcp7: mcp7delta (deletion, cell growth assay) PMID:37787768
- mde2: mde2delta (deletion, cell growth assay) PMID:37787768
- mde3: mde3delta (deletion, cell growth assay) PMID:37787768
- mde5: mde5delta (deletion, cell growth assay) PMID:37787768
- mde6: mde6delta (deletion, cell growth assay) PMID:37787768
- mdl1: mdl1delta (deletion, cell growth assay) PMID:37787768
- med6: med6delta (deletion, cell growth assay) PMID:37787768
- mef2: gfm2delta (deletion, cell growth assay) PMID:34984977
- mei4: mei4delta (deletion, cell growth assay) PMID:37787768
- met1: met1delta (deletion, cell growth assay) PMID:37787768
- met10: met10delta (deletion, cell growth assay) PMID:37787768
- met17: met17delta (deletion, cell growth assay) PMID:37787768
- met8: met8delta (deletion, cell growth assay) PMID:37787768
- meu10: meu10delta (deletion, cell growth assay) PMID:37787768
- meu13 (TBPIP family protein): meu13delta (deletion, cell growth assay) PMID:37787768
- meu14: meu14delta (deletion, cell growth assay) PMID:37787768
- meu17: meu17delta (deletion, cell growth assay) PMID:37787768
- meu27: meu27delta (deletion, cell growth assay) PMID:37787768
- meu43: meu43delta (deletion, cell growth assay) PMID:37787768
- meu6 (pleckstrin homology domain protein Meu6): meu6delta (deletion, cell growth assay) PMID:37787768
- mex67: mex67delta (deletion, cell growth assay) PMID:37787768
- mfm2: mfm2delta (deletion, cell growth assay) PMID:37787768
- mfs3: mfs3delta (deletion, cell growth assay) PMID:37787768
- mgr3: mgr3delta (deletion, cell growth assay) PMID:37787768
- mhf1: mhf1delta (deletion, cell growth assay) PMID:37787768
- mib1: mib1delta (deletion, cell growth assay) PMID:34984977
- mic10: mic10delta (deletion, cell growth assay) PMID:37787768
- mik1: mik1delta (deletion, cell growth assay) PMID:37787768
- mil1: mil1delta (deletion, cell growth assay) PMID:37787768
- mit1: mit1delta (deletion, cell growth assay) PMID:37787768
- mks1: mks1delta (deletion, cell growth assay) PMID:37787768
